# TCEA1

Organism: Homo sapiens
Source: Enrichr library BioPlex 2017
Set type: proteins that physically interact with the named protein or belong to its complex
Resource: http://bioplex.hms.harvard.edu/

Genes (13):
- CYP1A1 (cytochrome P450 family 1 subfamily A member 1)
- MRPS11 (mitochondrial ribosomal protein S11)
- NFKBIA (NFKB inhibitor alpha)
- DUSP19 (dual specificity phosphatase 19)
- USP47 (ubiquitin specific peptidase 47)
- GPR21 (G protein-coupled receptor 21)
- HSD3B2 (hydroxy-delta-5-steroid dehydrogenase, 3 beta- and steroid delta-isomerase 2)
- PTCRA (pre T cell antigen receptor alpha)
- SLC25A32 (solute carrier family 25 member 32)
- SLC38A7 (solute carrier family 38 member 7)
- FGB (fibrinogen beta chain)
- KLHL20 (kelch like family member 20)
- BROX (BRO1 domain and CAAX motif containing)
